# DNA integration

Organism: Danio rerio
Source: Gene Ontology annotations
Aspect: biological process
Evidence codes: IEA electronic annotation

The process in which a DNA segment is incorporated into another, usually larger, DNA molecule such as a chromosome.

Genes annotated directly: involved in, IEA (11):
ahcy, cuzd1.1, gcdhb, gng2, hspa12b, im:7147916, LOC100150025, tas2r200.1, tmdd1, zgc:113265, zgc:113436

Identifier: GO:0015074
Parent terms: is a DNA metabolic process
